Organism: Homo sapiens
Source: miEAA, miRTarBase mature

microRNAs (1):
- hsa-miR-106b-5p

microRNA set: AFP
